GO term: glycerone-phosphate O-acyltransferase activity
Species: Aspergillus nidulans FGSC A4
Database: Gene Ontology annotations
Description: Catalysis of the reaction: acyl-CoA + glycerone phosphate = 1-acylglycerone 3-phosphate + CoA.
Identifier: GO:0016287
Parent terms: is a O-acetyltransferase activity
Aspect: molecular function
Evidence codes: IBA biological aspect of ancestor

Genes annotated directly (1):
- ANIA_05599 (putative glycerol-3-phosphate acyltransferase Sct1): enables, IBA
